# tetrahydrobiopterin-responsive phenylketonuria

Organism: Homo sapiens
Source: GenCC gene-disease validity submissions

Genes (1):
- PAH (phenylalanine hydroxylase): supportive (autosomal recessive, Orphanet) PMID:12409276

Identifier: MONDO:0017389
